Organism: Homo sapiens
Source: Human Phenotype Ontology gene annotations

Genes with this phenotype in their diseases (1):
- CSF1R (colony stimulating factor 1 receptor): leukoencephalopathy, diffuse hereditary, with spheroids 1 (OMIM:221820)

Phenotype: Central nervous system axonal spheroid
Axonal spheroids are bubble-like biological features that form on most degenerating axons. During neurodegeneration, bubble-like swellings form along the length of the axon, a primary and early effect of dynamic axonal deformation. These varicosities, spheroids, or swellings have been described as beads on a string and branches bearing fruit, and they frequently appear on degenerating axons. The focal swellings on degenerating axons, axonal spheroids, are often filled with cellular debris such as organelles, pathological proteins, and disorganized cytoskeletal elements.
Identifier: HP:0034381
Synonyms: CNS axonal spheroid
Parent terms: is a Morphological central nervous system abnormality
